Organism: Rattus norvegicus
Source: miEAA, GO Annotations indirect mature

microRNAs (2):
rno-miR-124-3p rno-miR-29b-3p

microRNA set: C-X3-C chemokine binding (GO:0019960)
